Organism: Homo sapiens
Source: Rat Genome Database Pathway Ontology annotations
Evidence codes: EXP inferred from experiment; ISO sequence orthology

Genes annotated directly (7):
- BMP2 (bone morphogenetic protein 2): EXP from PID; ISO PMID:16361357
- BMP4 (bone morphogenetic protein 4): EXP from PID; ISO PMID:18985159
- BMPR2 (bone morphogenetic protein receptor type 2): EXP from PID; ISO PMID:16361357
- SLC39A13 (solute carrier family 39 member 13): ISO PMID:18985159
- SMAD1 (SMAD family member 1): EXP from PID; ISO PMID:16361357; ISO PMID:18985159
- SMAD5 (SMAD family member 5): EXP from PID; ISO PMID:16361357; ISO PMID:18985159
- SMAD9 (SMAD family member 9): EXP from PID; ISO PMID:16361357

Genes annotated directly: EXP from PID (36):
AHSG, BAMBI, BMP6, BMP7, BMPR1A, BMPR1B, CER1, CHRD, CHRDL1, CTDSP1, CTDSP2, CTDSPL, FST, GREM1, GSK3B, HJV, MAP3K7, MAPK1, NOG, NUP214, PPM1A, PPP1CA, PPP1R15A, RGMA, RGMB,
SKI, SMAD4, SMAD6, SMAD7, SMURF1, SMURF2, SOSTDC1, TAB1, TAB2, XIAP, ZFYVE16

Pathway: Bone morphogenetic proteins signaling pathway
The bone morphogenetic proteins (BMP) are related to TGF-beta and activins and are members of the TGF-beta superfamily. The BMP signaling pathway plays important roles in induction and patterning of the mesoderm. BMP pathway cross-talks to other pathways such as TGF-beta, Wnt, MAPK, Notch, JAK-STAT and others.
Identifier: PW:0000330
Parent terms: is a transforming growth factor-beta superfamily mediated signaling pathway; is a signaling pathway pertinent to development
